Organism: Homo sapiens
Source: Harmonizome dataset WikiPathways Pathways 2024
Set type: pathway
Association: protein-pathway associations from curated pathways
Measurement: association by literature curation

Genes (12):
- MEF2C (myocyte enhancer factor 2C)
- MEF2D (myocyte enhancer factor 2D)
- SRF (serum response factor)
- KLF4 (KLF transcription factor 4)
- MEF2A (myocyte enhancer factor 2A)
- CAMK2D (calcium/calmodulin dependent protein kinase II delta)
- ELK1 (ETS transcription factor ELK1)
- BORCS8-MEF2B (BORCS8-MEF2B readthrough)
- CCND2 (cyclin D2)
- MEF2B (myocyte enhancer factor 2B)
- MYOCD (myocardin)
- NKX2-5 (NK2 homeobox 5)

Gene list: SRF and miRs in smooth muscle differentiation and proliferation
Link: https://www.wikipathways.org/pathways/WP1991.html
